Organism: Mus musculus (genes given as human orthologs)
Source: Harmonizome dataset MGI Mouse Phenotype Associations 2023
Set type: phenotype
Association: gene-phenotype associations from phenotyping studies of knockout mice
Measurement: association by various assays depending on phenotype

Genes (10):
- HMOX1 (heme oxygenase 1)
- AQP4 (aquaporin 4)
- IL27 (interleukin 27)
- IL13 (interleukin 13)
- IFNG (interferon gamma)
- BATF2 (basic leucine zipper ATF-like transcription factor 2)
- IL4 (interleukin 4)
- NKG7 (natural killer cell granule protein 7)
- IRGM (immunity related GTPase M)
- GBP3 (guanylate binding protein 3)

Gene set: increased susceptibility to parasitic infection induced morbidity/mortality
increased likelihood that an organism will display the expected moribund state caused by a parasitic invasion or from components of or toxins produced by parasites (Mammalian Phenotype Ontology, MP_0010750)
